Relations of Homo sapiens LAMA1 in curated interaction databases, through Pathway Commons

LAMA1 interacts with ACHE (HPRD) [PMID 12524166]; AKAP8 (HPRD) [PMID 12149247]; AP4E1 (IntAct/BioGRID) [PMID 26496610]; APCS (HPRD) [PMID 8999915]; APP (HPRD) [PMID 9136074]; ATL2 (IntAct/BioGRID) [PMID 26496610]; BAG3 (IntAct/BioGRID) [PMID 26496610]; C1QTNF7 (BioGRID) [PMID 33961781]; C1orf54 (BioGRID) [PMID 33961781]; C3 (HPRD) [PMID 3488995]; CBX4 (IntAct/BioGRID) [PMID 26496610]; CCL3 (BioGRID) [PMID 33961781]; COL18A1 (BioGRID) [PMID 19542224]; COL7A1 (HPRD) [PMID 9169408]; CRP (IntAct/BioGRID) [PMID 28514442, 33961781]; CUL3 (BioGRID) [PMID 35563538]; DAG1 (HPRD) [PMID 11798066]; DNAJC7 (IntAct/BioGRID) [PMID 26496610]; FBLN2 (BioGRID/HPRD) [PMID 9006922, 10934193]; FBXO2 (BioGRID) [PMID 33961781]; FGF4 (BioGRID) [PMID 33961781]; H2BC9 (IntAct/BioGRID) [PMID 30021884]; HSPA5 (IntAct/BioGRID) [PMID 26496610]; HSPG2 (BioGRID/HPRD) [PMID 9688542]; IGFL3 (BioGRID) [PMID 33961781].
LAMA1 interacts with ITGA1 (BioGRID/HPRD) [PMID 9688542]; ITGA2 (BioGRID/HPRD) [PMID 9688542]; ITGB1 (BioGRID/HPRD) [PMID 9688542]; KEAP1 (BioGRID) [PMID 28416489]; KRT35 (BioGRID) [PMID 33961781]; L1TD1 (IntAct) [PMID 25702638]; LAMB1 (HPRD) [PMID 9647658, 10964500]; LAMB2 (HPRD) [PMID 7698745]; LAMB3 (IntAct/BioGRID) [PMID 26496610]; LAMC1 (HPRD) [PMID 7698745, 9647658, 10964500]; LCN9 (BioGRID) [PMID 33961781]; LGALS3 (IntAct/BioGRID) [PMID 26186194, 28514442, 33961781]; LGALS7 (BioGRID) [PMID 33961781]; LGALS7B (BioGRID) [PMID 33961781]; LGALS9 (IntAct/BioGRID) [PMID 26186194, 28514442, 33961781]; MANEA (BioGRID) [PMID 33961781]; MAPK9 (IntAct/BioGRID) [PMID 23602568]; MAPT (IntAct) [PMID 35063084]; MATN2 (HPRD) [PMID 12180907]; MEP1A (BioGRID/HPRD) [PMID 10620696]; NES (IntAct/BioGRID) [PMID 26496610]; NID1 (HPRD) [PMID 8995276, 9647658, 12180907]; NID2 (BioGRID) [PMID 33961781]; NT5E (HPRD) [PMID 10470109]; OS9 (IntAct/BioGRID) [PMID 28514442].
LAMA1 interacts with PDGFRA (BioGRID) [PMID 33961781]; PLAT (BioGRID/HPRD) [PMID 8360181]; PLG (BioGRID/HPRD) [PMID 8360181]; PTPRF (HPRD) [PMID 9647658]; PYHIN1 (BioGRID) [PMID 28077445]; RNF123 (BioGRID) [PMID 29676528]; SAA1 (HPRD) [PMID 8995276]; SAA2 (HPRD) [PMID 8995276]; SCGB2A2 (BioGRID) [PMID 33961781]; STRN3 (IntAct/BioGRID) [PMID 26496610]; SUCO (IntAct/BioGRID) [PMID 26496610]; TGM2 (BioGRID) [PMID 19542224]; TGOLN2 (BioGRID) [PMID 35696571]; TOMM40 (IntAct/BioGRID) [PMID 26496610]; TUBG1 (IntAct/BioGRID) [PMID 26496610]; UBC (BioGRID) [PMID 16196087, 28190767]; USP7 (BioGRID) [PMID 36243803]; VPS50 (IntAct/BioGRID) [PMID 26496610]; ZNF408 (IntAct/BioGRID) [PMID 28514442].
LAMA1 is in a complex with LAMB1 (IntAct) [PMID 14681455, 17453709]; LAMB2 (IntAct) [PMID 14681455, 17453709]; LAMC1 (IntAct) [PMID 14681455, 17453709].